Organism: Candida parapsilosis CDC317
Source: Gene Ontology annotations
Aspect: cellular component
Evidence codes: IEA electronic annotation

Genes annotated directly: part of, IEA (4):
CPAR2_805630 FET3 FTH1 FTH2

GO term: high-affinity iron permease complex
A protein complex composed of a multicopper ferroxidase that oxidizes Fe(II) to Fe(III), and a ferric iron permease that transports the produced Fe(III) into the cell. In high-affinity transport the transporter is able to bind the solute even if it is only present at very low concentrations.
Identifier: GO:0033573
Synonyms: high affinity iron permease complex
Parent terms: is a plasma membrane protein complex; is a transmembrane transporter complex; is a ferroxidase complex
